Vps34-IN-2
Homo sapiens, Probes & Drugs

Targets (4):
- PIK3CG (phosphatidylinositol-4,5-bisphosphate 3-kinase catalytic subunit gamma): biochemical pActivity 5.6
- PIK3CA (phosphatidylinositol-4,5-bisphosphate 3-kinase catalytic subunit alpha): biochemical pActivity 5.57
- PIK3CB (phosphatidylinositol-4,5-bisphosphate 3-kinase catalytic subunit beta): biochemical pActivity 5.35
- PIK3C3 (phosphatidylinositol 3-kinase catalytic subunit type 3): biochemical pActivity 8.7; cellular pActivity 7.09
